GOBP_NEGATIVE_REGULATION_OF_HETEROCHROMATIN_ORGANIZATION
Mus musculus, MSigDB 2026.2.Mm, GO biological process

negative regulation of heterochromatin organization

Exact source: GO:0120262

Members (11):
5430402P08Rik, Dnmt3l, Elane, Eri1, Eri2, Eri3, Kmt2a, Padi4, Phf2, Phf8, Rlf
